NSC-102742
Homo sapiens, DGIdb

Targets (16):
- ADAMTSL4-AS1 (ADAMTSL4 antisense RNA 1): DTC
- ATM (ATM serine/threonine kinase): DTC
- ATXN2 (ataxin 2): DTC
- BAZ2B (bromodomain adjacent to zinc finger domain 2B): DTC
- CBX1 (chromobox 1): DTC
- GMNN (geminin DNA replication inhibitor): DTC
- HTT (huntingtin): DTC
- KDM4A (lysine demethylase 4A): DTC
- KDM4E (lysine demethylase 4E): DTC
- MAPK1 (mitogen-activated protein kinase 1): DTC
- MAPT (microtubule associated protein tau): DTC
- NPSR1 (neuropeptide S receptor 1): DTC
- PLK1 (polo like kinase 1): DTC
- POLH (DNA polymerase eta): DTC
- SMAD3 (SMAD family member 3): DTC
- USP1 (ubiquitin specific peptidase 1): DTC
